Trimorphodon lambda: curated Gene Ontology annotations
Source: UniProt-GOA
Evidence codes: IDA direct assay

extracellular region (cellular component, GO:0005576)
- P84736 (Phospholipase A2 trimorphin): located in, IDA PMID:15225559

A2-type glycerophospholipase activity (molecular function, GO:0004623)
- P84736: enables, IDA PMID:15225559
